# regulation of toll-like receptor signaling pathway

Organism: Sus scrofa
Source: Gene Ontology annotations
Aspect: biological process
Evidence codes: IEA electronic annotation

Any process that modulates the frequency, rate, or extent of toll-like receptor signaling pathway.

Genes annotated directly (3):
- SIRAL1 (SIR2 antiphage like 1): involved in, IEA
- TASL (TLR adaptor interacting with endolysosomal SLC15A4): involved in, IEA
- GFI1 (growth factor independent 1 transcriptional repressor): involved in, IEA

Further genes annotated to more specific terms (18):
- ARRB2 (arrestin beta 2)
- CACTIN (cactin, spliceosome C complex subunit)
- CCDC134 (coiled-coil domain containing 134)
- GPR108 (G protein-coupled receptor 108)
- GPS2 (G protein pathway suppressor 2)
- IRF1 (interferon regulatory factor 1)
- LGR4 (leucine rich repeat containing G protein-coupled receptor 4)
- LRCH4 (leucine rich repeats and calponin homology domain containing 4)
- NFKBIL1 (NFKB inhibitor like 1)
- NLRP2B (NLR family pyrin domain containing 2B)
- OTUD4 (OTU deubiquitinase 4)
- RNF115 (ring finger protein 115)
- SARM1 (sterile alpha and TIR motif containing 1)
- SMAD6 (SMAD family member 6)
- SMPDL3B (sphingomyelin phosphodiesterase acid like 3B)
- SMURF2 (SMAD specific E3 ubiquitin protein ligase 2)
- TGFB1 (transforming growth factor beta 1)
- TYRO3 (TYRO3 protein tyrosine kinase)

Identifier: GO:0034121
Synonyms: regulation of TLR signaling pathway; regulation of toll-like receptor signalling pathway
Parent terms: is a regulation of pattern recognition receptor signaling pathway
Regulates: regulates toll-like receptor signaling pathway
Child terms with annotated genes: negative regulation of toll-like receptor signaling pathway (15); positive regulation of toll-like receptor signaling pathway (2); regulation of MyD88-dependent toll-like receptor signaling pathway (5); regulation of MyD88-independent toll-like receptor signaling pathway (1)
